Transcription factor: ZNF219 (zinc finger protein 219)
Species: Homo sapiens
Database: ChEA3 tissue library, fibroblast
Content: genes co-expressed with the factor in samples of this tissue

Co-expressed genes (300):
DYNLL1P7 CELP RP11-367G18.2 TCEAL3 RPL21P66 SPATS2 RGS22 RP11-648O15.1 IPO7P2 CTD-3214H19.12 BTBD10P1 GRIK4 CTD-2550O8.5 RP11-23E10.4 USP48 PPEF1 HVCN1 RPS15AP11 ANKRD11 CFAP184 RPL21P67 THAP3 RP11-203F10.6 ARHGEF15 FAM153CP
PTGR2 RCL1 RPL21P126 FUBP3 AC073065.3 PBX1 GPR160 LRWD1 CTC-539A10.7 FADS6 IZUMO1 IRAK1BP1 C12orf43 NUFIP1P1 RWDD4P1 HACE1 SREK1IP1 KCNJ16 RPL21P42 IZUMO2 EIF2AK2 ATF4P3 NACC2 CTC-425K20.1 MMP24OS
GLB1L3 SAMD10 ZSCAN18 RFX4 AGBL1 GNAI3 ZNF350 OLAH ZNF616 CFHR1 PAFAH1B3 LYRM2 CTD-2090I13.3 SYK NPY6RP PI4KAP1 SDK2 ABCD1 TMCC1 EIF1AX USP9YP3 DAND5 PIP5K1C RP11-492M23.2 CLIC4P1
ZDHHC24 AC013399.3 CCDC180 RPL15P3 CCDC144CP GAS7 TAF6 FGFR1 FHIT TIMM23B SLC4A8 C5AR2 SCIMP ACBD7 SDHC FMC1 PPP3CB PPP1R35 RP11-390M11.1 CAPNS1 RPL21P119 ATP5MF SELENBP1 TUBB2BP1 PI4K2A
CAPN5 RNF157 FUT9 USP28 SLC12A9 GNLY TARM1 ERBB2 DPH1 RPL32P3 RXRA CIITA DAB2IP RIPOR2 TUFM ZDHHC14 GIGYF1 NDUFAF8 P2RX3 STING1 RASSF5 HOOK2 AC004953.1 KANK2 TSEN54
SUPT6H C1orf21 IPO5P1 MRPL47 NSUN5P1 RP11-737O24.3 ZNF490 SEZ6L2 RPL21P131 LIMS2 ST8SIA4 NMUR1 TRIM56 CACNB1 VDR ALPL PDLIM4 PLXNB1 LPCAT1 ASPSCR1 SLC12A4 ZNF684 SREBF2 VHL TBCEL
EMC10 FZD3 LARGE2 RNF44 ADA2 CBS SYNGAP1 ATP2A2 HNRNPUL1 COL26A1 FOXO4 TRAPPC12 SLC30A3 ARHGAP45 GRIK5 DNAJC5 RP11-506B6.7 ARRB2 C19orf44 MTA1 FOXN3 DZIP3 P2RX4 TMEM278 CLDN6
NOP14 CROCC PKD1P6 SYMPK NOP53 TCF3 TMEFF1 NHSL3 PRR12 DNASE2 ELAVL2 CASQ1 CSNK1G2 GAA ZBTB12 LDLRAP1 GIGYF2 PRSS8 NACC1 PRR36 PTPRU LY6L NECTIN1 CCDC152 APP
SHCBP1L LSR CNOT11 MYL12A SAV1 ELFN1 CAMK2N1 ELOVL7 KCNQ2 LDHBP1 PCDH1 ITM2C ADRA2B ZDHHC18 SYT3 N4BP3 LRRC8B GPC4 OBSL1 MEGF8 IGSF9B EXPH5 KCNE3 CELSR3 ZSCAN10
FTH1P4 RBM20 KCNK5 KIF26A XXYLT1 DNASE1L3 GAL3ST3 MAN2B1 PNPLA2 TMEM114 ANO9 SPINT1 KNDC1 SH3GLB2 GPR82 SLC25A30 RCOR2 GJA1 PRSS50 NPAP1 USF2 RHCE TBC1D16 NBEAL2 STAT5B
TRAF7 SH3BP2 PBX2 CHGA CARM1 UGT3A2 ZNF358 CNMD PRKCG LRRD1 MTND4P30 LIMK1 MFSD2B IGLON5 PGA3 MRPS31P5 TUBB2A RP11-392E22.3 HCN4 PDZD4 CBX2 SELENON TMEM17 PLPPR3 BTBD2
AP2A2 KCTD1 RP11-680E19.1 SLC25A23 DLGAP4 CGN CACNA2D2 SLC29A1 LLGL1 OPLAH VANGL2 ACTN3 SCAP GATAD2A TTLL12 SCARF1 IQGAP2 CTC-454I21.3 RP11-544M22.13 IGSF8 LRRN1 WNK2 MID1IP1 CTNND1 TENT5B
